Myeloproliferative disease
Homo sapiens, DisGeNET, all sources

UMLS: C0027022
Class: Neoplastic Process

Score 0.3 or more (12):
- BCR (BCR activator of RhoGEF and GTPase)
- CALR (calreticulin)
- JAK2 (Janus kinase 2)
- MPL (MPL proto-oncogene, thrombopoietin receptor)
- FGFR1 (fibroblast growth factor receptor 1)
- ZMYM2 (zinc finger MYM-type containing 2)
- MECOM (MDS1 and EVI1 complex locus)
- TERT (telomerase reverse transcriptase)
- TP53 (tumor protein p53)
- FGFR1OP2 (FGFR1 oncogene partner 2)
- GSKIP (GSK3B interacting protein)
- ATG2B (autophagy related 2B)

Score 0.1 to 0.3 (19):
- ABL1 (ABL proto-oncogene 1, non-receptor tyrosine kinase)
- RUNX1 (RUNX family transcription factor 1)
- GATA1 (GATA binding protein 1)
- PDGFRA (platelet derived growth factor receptor alpha)
- PDGFRB (platelet derived growth factor receptor beta)
- SH2B3 (SH2B adaptor protein 3)
- THPO (thrombopoietin)
- GATA2 (GATA binding protein 2)
- CBL (Cbl proto-oncogene)
- CSF1R (colony stimulating factor 1 receptor)
- ETV6 (ETS variant transcription factor 6)
- FGFR3 (fibroblast growth factor receptor 3)
- FLT3 (fms related receptor tyrosine kinase 3)
- JAK1 (Janus kinase 1)
- PTPN11 (protein tyrosine phosphatase non-receptor type 11)
- ATXN2 (ataxin 2)
- SOAT1 (sterol O-acyltransferase 1)
- TET2 (tet methylcytosine dioxygenase 2)
- FIP1L1 (factor interacting with PAPOLA and CPSF1)

Score below 0.1, mostly text-mined (334):
KIT, ASXL1, STAT5A, SOCS3, STAT5B, VEGFA, HMGA2, CSF3R, HOXA9, NFE2, PIK3CA, PIK3CB, PIK3CD, PIK3CG, SOCS1, IL18R1, EBI3, CD177, CD34, EPO, EVPL, IDH2, IFNA1, IFNA13, IL3,
ACVR1, EZH2, IRF8, IDH1, IFNA2, JAK3, MYB, NPM1, NUP98, MAP2K7, RARA, TNF, CEP43, SF3B1, CHTOP, CD274, AKT1, CEBPA, CCR7, CSF2, CSF3, DNMT3A, F5, KRAS, BCAM,
MTTP, MVD, TYK2, CCP110, CNTRL, PRSS27, DNER, MIR155, BCS1L, CALB2, CDKN2A, CRYZ, CTNNB1, CUX1, EP300, EPOR, FANCB, FN1, HCLS1, HOXA10, IL2RA, IL2RB, INPP5D, ISG20, JUNB,
KITLG, KMT2A, MPO, MYC, NF1, ABCB1, PML, MAPK1, PTPN6, PTPRJ, RARS1, SRSF2, STAT3, TCF3, TEK, TNFRSF1B, WT1, NR0B2, KHSRP, SOCS2, HDAC9, HBS1L, PSIP1, L3MBTL1, SIGLEC7,
HDAC8, CEP85L, CCDC88C, AADAC, ABCA1, PARP1, AGER, ALK, ALOX12, ALOX5, ALOX15, APEX1, AR, BCL3, BSG, CALCA, CASP3, CAT, RUNX1T1, RUNX3, CBLB, CD44, CDKN2B, CHIT1, CISH,
ERCC8, COL11A2, CREB1, CREBBP, CRK, CRP, MAPK14, CSH1, CSH2, CYBB, CYP3A4, ACE, NQO1, DOK1, ATN1, EGFR, EPHB2, F2, FECH, FGF2, FOXO3, FLT1, FLT3LG, FUS, FUSE,
FUT1, G6PC1, G6PD, GAB1, GAS6, GATA3, GFI1, GLI1, GOLGB1, GPX1, GSTP1, GSTT1, GUSB, HBA1, HBA2, HIF1A, HLA-C, HNRNPH3, HOXB4, HPRT1, HSPA9, HSPB1, HSPB2, IFI27, IFNG,
IGF1R, IL5, CXCL8, IRAK2, ITGA2B, ITGAL, KIF5B, LIF, LOX, LYN, MCAM, MDM2, CD99, MMP2, MMP9, MN1, MUTYH, NFKB2, NFKBIA, NQO2, NPPA, NRAS, YBX1, NUMA1, ODC1,
OGG1, TNFRSF11B, OSM, PEBP1, PAFAH1B1, PRDX1, SERPINB2, PCM1, PCYT1A, PDCD1, PIGA, PLAT, PPARG, PTPA, PRB1, PRKG2, MAP2K1, PSMA7, PSMD9, MOK, RASA1, REL, RET, RPS6KA3, S100A8,
S100A9, S100A12, FBXW4, SKI, SLC2A1, SPARC, SPTBN1, AURKA, STK11, SYK, TAC1, ADAM17, TCEA1, TFF3, TGFBI, TLR4, TPO, U2AF1, SUMO1, VBP1, XRCC1, YWHAE, AIMP2, MLLT10, CCDC6,
ULK1, PTCH2, IRS2, HSPB3, RABEP1, NOG, GRAP2, IL27RA, GDF15, ABCG1, ZEB2, TELO2, HDAC6, TFG, ZNRD2, PRPF8, AHSA1, DCTN6, HPSE, DIDO1, AKAP13, DKK1, SEPTIN6, TBC1D9, MLC1,
SUZ12, CBLC, SSBP2, PAMR1, RNF19A, CCDC28A, POLDIP2, PRPF31, PLEK2, CHORDC1, FOXP1, DKK3, IGHJ2, SETD2, TMED7, NIN, GP6, DDX41, ETV7, DTL, TRIM33, DNAJC17, SOX6, KIDINS220, CRLF2,
EFCAB6, MAPKAP1, HDAC11, PDCD1LG2, ZNF469, SLC25A21, MLIP, STRADA, ZFAND2B, TMEM207, SPRED1, TET3, IFNL3, BLOC1S2, H19, TICAM2, IL31, MIR10A, MIR125A, MIR143, MIR146A, MIR203A, MIR28, MIR29A, MIR375,
MIR433, MIR486-1, BCRP3, NCF1, TMED7-TICAM2, ALL1, AK6, RN7SL263P, H3P23
